Organism: Drosophila melanogaster
Source: FlyEnrichr library GO Biological Process GeneRIF
Set type: genes linked to the term through PubMed papers that mention both

Genes (15):
danr wg hpo rho E(spl)m8-HLH dan sca Delta BEAF-32 dpp gro Egfr yki Actbeta N

Gene set: R8 cell fate specification (GO:0045464)
